psychotic disorder
Homo sapiens, Alliance of Genome Resources disease annotations

A cognitive disorder that involves abnormal thinking and perceptions resulting in a disconnection with reality.

Identifier: DOID:2468
Synonyms: brief reactive psychoses; brief reactive psychosis; psychoses; psychosis; psychotic disorders
Parent terms: is a cognitive disorder; is a Schizophrenia Spectrum and Other Psychotic Disorders
Child terms with annotated genes: X-linked intellectual disability-psychosis-macroorchidism syndrome (1); schizoaffective disorder (1); schizophrenia (205); substance-induced psychosis (90)
Evidence codes: IAGP association of genotype and phenotype; IDA direct assay; IEP expression pattern

Associated genes (7):
- COL21A1 (collagen type XXI alpha 1 chain): implicated, IAGP PMID:24132900
- DISC1 (DISC1 scaffold protein): implicated, IAGP PMID:15386212; IAGP PMID:10814723
- GDI1 (GDP dissociation inhibitor 1): implicated, IDA PMID:20421581
- MT2A (metallothionein 2A): marker, IEP PMID:18992145
- MT3 (metallothionein 3): marker, IEP PMID:18992145
- NRG1 (neuregulin 1): implicated, IAGP PMID:16082692
- TPH2 (tryptophan hydroxylase 2): implicated, IAGP PMID:24491795

Shown not to apply (1):
- NRG1 : not implicated, IAGP PMID:20182055

Further genes annotated to more specific terms (275):
ACE, ACHE, ACTR3, AGER, AGTR1, AKT1, AKT3, ANK3, ANKK1, APOA4, APOL2, APP, ARHGAP18, ARHGEF10, ARPC1A, ARPC1B, ARRB2, ASH2L, ASTN1, ATF2, ATN1, ATP5F1C, AVP, AVPR1A, B3GAT2,
BACE1, BAX, BCHE, BCL11A, BCL2, BDNF, BECN1, BLOC1S1, BRD1, C3, C5, CABP1, CACNA1D, CACNA1I, CALY, CASP3, CHI3L1, CHL1, CHRFAM7A, CHRM2, CHRNA7, CHST3, CLDN5, CNNM2, CNP,
CNR1, CNTNAP2, COMT, CPLX2, CREB1, CRHR1, CSMD1, CSMD3, CSNK2A1, CSNK2A2, CSNK2A3, CTNND2, CTSC, CYFIP1, DAO, DAOA, DIO3, DISC2, DNMT1, DNMT3B, DRD2, DRD3, DRD4, DTNBP1, EGF,
EGFR, EHMT2, ELFN1, ELK1, ERBB4, FEZ1, FGF1, FOXO4, FOXP1, FOXP2, FRMPD4, FURIN, FYN, FZD3, GABRB3, GABRG2, GAD1, GAD2, GDNF, GIGYF2, GLUL, GNAS, GOT2, GRIA1, GRIA4,
GRIN1, GRIN2A, GRIN2B, GRIN2D, GRM2, GRM5, GRM8, GSK3B, GSTM1, HAAO, HDAC2, HDAC4, HIVEP2, HMGB1, HPS4, HSD11B2, HSPA1A, HSPA1B, HSPA1L, HTR1A, HTR2A, HTR2C, IGF1, IGF1R, IGFBP7,
IL10, IL1B, IL1RN, IL6, IMPA2, IREB2, ITGA8, KCNN3, KDM1A, KDM5C, KIF3B, KIF5C, KMO, L1CAM, LINC02210-CRHR1, LRP8, LRRN3, LRRTM1, MAGI2, MAN2A2, MAP2, MAP2K7, MAP6, MAPK1, MAPK3,
MAT2A, MBD2, MBNL1, MBP, MDK, MECP2, MED15, MIR30E, MIR320A, MIR326, MIR7-3, MT-ATP6, MT-ND4, MTHFR, MTOR, MTR, NCAM1, NCDN, NCSTN, NDEL1, NGF, NLGN2, NOS1, NOTCH4, NR3C1,
NR3C2, NR4A2, NRG3, NRXN1, NTRK1, NTRK2, NTSR1, OPA1, OPRK1, OPRL1, OPRM1, PAFAH1B1, PAICS, PAK1, PAX6, PCSK4, PDE4A, PDE4D, PDGFRB, PDYN, PER2, PIK3CB, PIK3CD, PLCB1, PLLP,
PNOC, POMC, PPARA, PPM1G, PPP1R1B, PPP1R9B, PPP3CA, PPP3CB, PPP3CC, PPP3R1, PRL, PRODH, PSMB1, PSMC6, PTEN, PTGS2, RASGRF1, RBM12, RELN, RHOA, RIMS1, RIMS2, RIMS3, RIMS4, RPS6KA1,
RTN4R, S100B, SBNO1, SETD1A, SETD7, SETDB1, SHANK3, SHMT2, SLC13A1, SLC13A2, SLC13A3, SLC13A4, SLC13A5, SLC18A1, SLC1A1, SLC1A2, SLC25A12, SLC25A27, SLC6A1, SLC6A3, SLC6A4, SNAP25, SNCA, SP4, SRGAP3,
SRR, SYN2, SYNGAP1, TAAR1, TAMALIN, TAP1, TBP, TCF4, TEX28, TLR2, TLR4, TMCC1, TMCC2, TMCC3, TNF, TNFRSF11B, TPH1, TRPV3, UBE3A, UFD1, VWF, YWHAZ, ZIC2, ZNF521, ZNF804A
